# peptidase activator activity

Organism: Xenopus laevis
Source: Gene Ontology annotations
Aspect: molecular function
Evidence codes: IEA electronic annotation; ISS sequence or structural similarity

Binds to and increases the activity of a peptidase.

Genes annotated directly (2):
- fbln1.L (fibulin 1 L homeolog): enables, IEA
- psme4.L (proteasome activator subunit 4 L homeolog): enables, IEA; ISS

Further genes annotated to more specific terms (1):
adrm1.L

Identifier: GO:0016504
Parent terms: is a enzyme activator activity; is a peptidase regulator activity
Child terms with annotated genes: endopeptidase activator activity (1)
